# GPI anchor binding

Organism: Homo sapiens
Source: Gene Ontology annotations
Aspect: molecular function
Evidence codes: IDA direct assay; IMP mutant phenotype; ISS sequence or structural similarity; TAS traceable author statement

Binding to a glycosylphosphatidylinositol anchor. GPI anchors serve to attach membrane proteins to the lipid bilayer of cell membranes.

Genes annotated directly (9):
- PIGU (phosphatidylinositol glycan anchor biosynthesis class U): contributes to, IMP PMID:12802054 | enables, IDA PMID:37684232
- ULBP2 (UL16 binding protein 2): enables, IDA PMID:37684232
- CEACAM5 (CEA cell adhesion molecule 5): enables, IMP PMID:10931872
- THY1 (Thy-1 cell surface antigen): enables, ISS
- FCGR3B (Fc gamma receptor IIIb): enables, IDA PMID:1825220
- GPAA1 (glycosylphosphatidylinositol anchor attachment 1): contributes to, IMP PMID:14660601 | enables, IDA PMID:37684232
- PIGK (phosphatidylinositol glycan anchor biosynthesis class K): contributes to, TAS PMID:10793132
- PIGT (phosphatidylinositol glycan anchor biosynthesis class T): enables, IDA PMID:11483512
- DPEP1 (dipeptidase 1): enables, ISS

Identifier: GO:0034235
Synonyms: glycosylphosphatidylinositol binding
Parent terms: is a phospholipid binding; is a glycolipid binding
